GO term: antifungal innate immune response
Species: Canis lupus familiaris
Database: Gene Ontology annotations
Description: An defense response against a fungus mediated through an innate immune response. An innate immune response is mediated by germline encoded components that directly recognize components of potential pathogens.
Identifier: GO:0061760
Parent terms: is a innate immune response; is a defense response to fungus
Aspect: biological process
Evidence codes: IBA biological aspect of ancestor; IEA electronic annotation

Genes annotated directly (1):
- DEFB136 (defensin beta 136): involved in, IBA; IEA

Genes annotated directly: involved in, IEA (8):
PLCG2, MYO1F, RARRES2, DEFB114, CARD9, BCL10, DEFB119, CX3CR1
